# adenosine nucleotides degradation

Organism: Homo sapiens
Source: Harmonizome dataset HumanCyc Pathways
Set type: pathway
Association: protein-pathway associations from curated pathways
Measurement: association by literature curation

Genes (7):
- ADA (adenosine deaminase)
- NT5C1A (5'-nucleotidase, cytosolic IA)
- NT5C2 (5'-nucleotidase, cytosolic II)
- NT5C3A (5'-nucleotidase, cytosolic IIIA)
- NT5E (5'-nucleotidase ecto)
- PNP (purine nucleoside phosphorylase)
- XDH (xanthine dehydrogenase)

Link: http://humancyc.org/HUMAN/NEW-IMAGE?type=PATHWAY&object=SALVADEHYPOX-PWY
